Organism: Rattus norvegicus
Source: Gene Ontology annotations
Aspect: biological process
Evidence codes: IBA biological aspect of ancestor; IDA direct assay; IEA electronic annotation; IMP mutant phenotype; ISO sequence orthology; ISS sequence or structural similarity

Genes annotated directly (19):
- Adcyap1 (adenylate cyclase activating polypeptide 1): involved in, ISS; ISO
- Anxa1 (annexin A1): involved in, IDA PMID:12459455
- Cckar (cholecystokinin A receptor): involved in, IDA PMID:9773935
- Cplx1 (complexin 1): involved in, IEA; ISO
- Cplx3 (complexin 3): involved in, IEA; ISO
- Dgat1 (diacylglycerol O-acyltransferase 1): involved in, IMP PMID:12193544
- Glp1r (glucagon-like peptide 1 receptor): involved in, IMP PMID:10362617
- Hnf1a (HNF1 homeobox A): acts upstream of or within, ISO | involved in, IEA; ISO
- Hnf1b (HNF1 homeobox B): acts upstream of or within, ISO | involved in, IEA
- Mafa (MAF bZIP transcription factor A): acts upstream of, ISO | involved in, IBA
- Neurod1 (neuronal differentiation 1): acts upstream of, ISO
- Park7 (Parkinsonism associated deglycase): involved in, ISS; ISO
- Pdx1 (pancreatic and duodenal homeobox 1): acts upstream of, ISO
- Rims2 (regulating synaptic membrane exocytosis 2): acts upstream of or within, ISO | involved in, ISS; ISO
- Slc18a2 (solute carrier family 18 member A2): involved in, IDA PMID:18577569
- Slc30a8 (solute carrier family 30 member 8): involved in, IMP PMID:19479076; IBA; IEA; ISO
- Snap25 (synaptosome associated protein 25): acts upstream of or within positive effect, IMP PMID:20643776
- Snx19 (sorting nexin 19): acts upstream of or within, ISO | involved in, IEA; ISO
- Stx1a (syntaxin 1A): involved in, IEA; ISO

Genes annotated directly: involved in, ISO (5):
Fam3b, Ptprn, Rab3a, Snapin, Syt7

Genes annotated directly: acts upstream of or within, ISO (23):
- Acvr2b (activin A receptor type 2B)
- Cacna1c (calcium voltage-gated channel subunit alpha1 C)
- Cyb5r4 (cytochrome b5 reductase 4)
- Fam3a (FAM3 metabolism regulating signaling molecule A)
- Ffar1 (free fatty acid receptor 1)
- Fkbp1b (FKBP prolyl isomerase 1B)
- Gpr119 (G protein-coupled receptor 119)
- Hmga1 (high mobility group AT-hook 1)
- Htt (huntingtin)
- Il1rn (interleukin 1 receptor antagonist)
- Ildr2 (immunoglobulin-like domain containing receptor 2)
- Jagn1 (jagunal vesicle mediated transporter 1)
- Lep (leptin)
- Mc4r (melanocortin 4 receptor)
- Myo5a (myosin VA)
- Pclo (piccolo (presynaptic cytomatrix protein))
- Rapgef4 (Rap guanine nucleotide exchange factor 4)
- Smad2 (SMAD family member 2)
- Snord33 (small nucleolar RNA, C/D box 33)
- Snord34 (small nucleolar RNA, C/D box 34)
- Snord35a (small nucleolar RNA, C/D box 35A)
- Stxbp3 (syntaxin binding protein 3)
- Vgf (VGF nerve growth factor inducible)

Shown not to apply (1):
- Irs1: acts upstream of or within, ISO

Further genes annotated to more specific terms (16):
- Syt4 (synaptotagmin 4)
- Cpe (carboxypeptidase E)
- Selenot (selenoprotein T)
- Cltrn (collectrin, amino acid transport regulator)
- Raf1 (Raf-1 proto-oncogene, serine/threonine kinase)
- Rab11b (RAB11B, member RAS oncogene family)
- Prkaca (protein kinase cAMP-activated catalytic subunit alpha)
- Fshr (follicle stimulating hormone receptor)
- Cga (glycoprotein hormones, alpha polypeptide)
- Rab11fip5 (RAB11 family interacting protein 5)
- Syt13 (synaptotagmin 13)
- Rab11fip2 (RAB11 family interacting protein 2)
- Ptprn2 (protein tyrosine phosphatase, receptor type N2)
- Rbm4 (RNA binding motif protein 4)
- Fshb (follicle stimulating hormone subunit beta)
- Ccdc186 (coiled-coil domain containing 186)

GO term: insulin secretion
The regulated release of proinsulin from secretory granules accompanied by cleavage of proinsulin to form mature insulin. In vertebrates, insulin is secreted from B granules in the B cells of the vertebrate pancreas and from insulin-producing cells in insects.
Identifier: GO:0030073
Parent terms: is a protein secretion; is a peptide hormone secretion
Child terms with annotated genes: insulin secretion involved in cellular response to glucose stimulus (17)
